# carious teeth

Organism: Homo sapiens
Source: Harmonizome dataset HPO Gene-Disease Associations
Set type: phenotype
Association: gene-phenotype associations by mapping disease genes to disease phenotypes
Measurement: association by data aggregation

Genes (119):
CAV1, MT-CO3, MT-TS2, TRPV3, CRLF1, TP63, SHOC2, COL7A1, MT-ND6, AGA, ATP6V0A2, USH2A, TCIRG1, EP300, OFD1, KRT14, TINF2, GJA1, SEC23A, LAMC2, AKT1, MMP1, PDZD7, CA2, DLX3,
CCN2, WRAP53, TBL2, NHP2, PLEC, ADGRV1, MT-TQ, TERT, CTC1, SLC24A4, MBTPS2, THOC6, HLA-DRB1, MT-TH, APC, PEPD, IRF5, GALNS, OCRL, GLB1, CLCN7, LAMB3, ERCC6, FGFR2, ITGB4,
ALPL, GNAS, COG6, FERMT1, TERC, HIRA, CLIP2, KRT6A, MMP13, DKC1, TBCE, TBX1, KRT17, PTCH1, RFC2, MT-ND5, CDH3, PAX1, NOP10, TNFSF11, GTF2I, CCR6, RTEL1, MT-TL1, VDR,
COL3A1, ELN, UFD1, FGFR3, SBDS, CNNM4, AP3B1, GP1BB, LAMA3, KRT16, SAT1, MT-CO2, ARVCF, NECTIN1, LIMK1, ELANE, MT-TF, CTSK, MYO7A, TRPS1, GTF2IRD1, BAZ1B, KRT6B, MT-TW, COX4I2,
RBM28, MT-CO1, COL17A1, ATR, COMT, TGFB1, SNRPN, MT-ND1, GJB6, FGF10, MT-ND4, PTEN, DST, GJB2, WHRN, ERCC8, NDN, MT-TS1, USB1

Link: http://compbio.charite.de/hpoweb/showterm?id=HP:0000670
